Organism: Homo sapiens
Source: DisGeNET, curated associations
Class: Sign or Symptom

Associated genes (5):
- CSF3 (colony stimulating factor 3): score 0.30; CTD; 1 papers
- GNRH1 (gonadotropin releasing hormone 1): score 0.30; CTD; 1 papers
- IFNA2 (interferon alpha 2): score 0.30; CTD; 1 papers
- IL6 (interleukin 6): score 0.30; CTD; 1 papers
- OXT (oxytocin/neurophysin I prepropeptide): score 0.30; CTD; 1 papers

Disease: Vertex Headache
UMLS: C0751192
